Phenotype: Multiple non-erupting secondary teeth
Species: Homo sapiens
Database: Human Phenotype Ontology gene annotations
Identifier: HP:0006321
Synonyms: Failure of eruption of multiple adult teeth; Failure of eruption of multiple permanent teeth; Multiple non-erupting adult teeth; Multiple non-erupting permanent teeth; Multiple unerupted adult teeth; Multiple unerupted permanent teeth
Parent terms: is a Delayed eruption of permanent teeth

Genes with this phenotype in their diseases (1):
- TEKT3 (tektin 3): spermatogenic failure 81 (OMIM:620277, 2/2)
